Organism: Escherichia coli K-12
Source: Gene Ontology annotations
Aspect: molecular function
Evidence codes: IEA electronic annotation

Genes annotated directly (3):
- deaD (ATP-dependent RNA helicase DeaD): enables, IEA
- rapA (RNA polymerase-binding ATPase and RNAP recycling factor): enables, IEA
- yfcD (putative Nudix hydrolase YfcD): enables, IEA

Further genes annotated to more specific terms (211):
ybbA, yceF, dppF, fecE, yadG, ybiT, CopA(Z), cof, rep, hofB, kdpB, yccX, nikE, umpG, tsaE, mrp, btuD, glnQ, rdgB, mutL, pphB, cysA, nudG, yojI, uvrB,
ftsK, msbA, modC, lon, rppH, recQ, yejF, hflX, yehL, nudB, yoaA, oppF, htpG, hisI, zapE, mutS, rplJ, dbpA, uvrA, DnaX-gamma, ycaO, fepC, rsgA, clpA, rbbA,
gspE, hscA, dinG, mdlA, minD, selB, appA, dnaC, uvrD, thiQ, fetA, dnaA, ccmA, yegD, rplL, recB, yhdE, mdlB, yggR, lptB, cysN, rbsA, prfC, yehX, sufC,
nudL, rdcA, ynjD, srmB, lolD, lpxH, mfd, hrpA, ugpC, afuC, cydD, dgt, gltL, ettA, der, rarA, nudI, araG, phnC, priA, ygiF, gspA, cydC, yaeI, IF-2,
yphE, ppx, livF, metN, dnaK, artP, ravA, fliI, dnaB, ftsH, bipA, ddpD, clpX, recD, hisP, yhdZ, mukB, yddA, fhuC, nfrB, hrpB, ClpB95, ygjP, nikD, nudC,
gpp, dppD, yjiA, ftsY, era, recG, nudK, nudE, lpxT, mnmE, fusA, ftsZ, obgE, argK, yheS, alsA, ssuB, hscC, ybhF, lsrA, ydcT, hypD, ruvB, phnK, pstB,
ppa, malK, dut, mlaF, mazG, yeiR, ychF, tcyN, apaH, lepA, tufB, ytfR, ftsE, purL, purD, yigZ, hslU, znuC, mglA, uup, potG, gsiA, yjjX, sapD, cdh,
tufA, sapF, ffh, phnL, livG, mgtA, mcrB, ycjX, groL, sbcC, nudJ, radD, wzc, macB, ushA, McrB-S, mutT, pphA, hypB, nudF, secA, pgpB, lhr, helD, rhlE,
potA, oppD, zntA, rhlB, bacA, ddpF, tauB, modF, proV, ybjG, xylG

GO term: hydrolase activity, acting on acid anhydrides
Catalysis of the hydrolysis of any acid anhydride.
Identifier: GO:0016817
Parent terms: is a hydrolase activity
Child terms with annotated genes: hydrolase activity, acting on acid anhydrides, in phosphorus-containing anhydrides (214)
